Escitalopram Action Pathway
Mus musculus, PathWhiz, Enrichment Map gene sets

Identifier: PW000427
Note: members projected from human orthologs

Genes (25):
Adra1a, Atp1a1, Atp1a2, Atp1a3, Atp1b1, Atp1b2, Atp1b3, Cacna1a, Cacna2d2, Cacnb1, Chrna4, Chrnb2, Drd1, Grin1, Grin2a, Htr1a, Kcnd2, Oprm1, Pcsk2, Pomc, Scn10a, Scn1b, Slc6a2, Slc6a3, Slc6a4
